Organism: Homo sapiens
Source: Gene Ontology annotations
Aspect: molecular function
Evidence codes: IBA biological aspect of ancestor; IDA direct assay; IEA electronic annotation; IMP mutant phenotype; ISS sequence or structural similarity; NAS non-traceable author statement; TAS traceable author statement

Genes annotated directly (18):
- COPS5 (COP9 signalosome subunit 5): enables, TAS
- DESI2 (desumoylating isopeptidase 2): enables, IBA
- OTUD5: enables, IDA PMID:22245969; IMP (has input BTRC) PMID:33110214
- STAMBP (STAM binding protein): enables, IDA PMID:18388320
- USP14 (ubiquitin specific peptidase 14): enables, IMP (part of negative regulation of ERAD pathway) PMID:19135427
- USP15 (ubiquitin specific peptidase 15): enables, IDA (part of protein deubiquitination; occurs in cytoplasm) PMID:32101751; IDA (part of regulation of RNA metabolic process; has input TUT1; directly positively regulates RNA uridylyltransferase activity) PMID:32839293; IEA
- USP25 (ubiquitin specific peptidase 25): enables, IDA (part of negative regulation of interleukin-17-mediated signaling pathway; has input TRAF6; directly negatively regulates ubiquitin protein ligase activity) PMID:23042150; IDA (part of negative regulation of response to oxidative stress; directly positively regulates ubiquitin-like ligase-substrate adaptor activity) PMID:37339955; IMP PMID:38875478
- USP26 (ubiquitin specific peptidase 26): enables, IDA (has input AR) PMID:20501646
- USP28 (ubiquitin specific peptidase 28): enables, IMP (has input ZNF304) PMID:24623306
- USP30 (ubiquitin specific peptidase 30): enables, TAS
- USP44 (ubiquitin specific peptidase 44): enables, IDA (part of negative regulation of mitotic metaphase/anaphase transition; occurs in mitotic spindle; has input CDC20; directly negatively regulates anaphase-promoting complex binding) PMID:17443180; IDA (part of antiviral innate immune response; occurs in cytoplasm; has input STING1; directly positively regulates signaling adaptor activity) PMID:31968013; IDA (part of regulatory T cell differentiation; occurs in induced T-regulatory cell; occurs in nucleus; has input FOXP3; directly positively regulates DNA-binding transcription factor activity) PMID:32644293; ISS (part of nucleotide-excision repair; occurs in chromatin; has input DDB2; directly positively regulates damaged DNA binding) PMID:33937266
- USP47 (ubiquitin specific peptidase 47): enables, IDA (has input CTNNB1) PMID:26169834
- USP48 (ubiquitin specific peptidase 48): enables, IDA PMID:34059922
- USP5 (ubiquitin specific peptidase 5): enables, IDA PMID:26917723; IDA (part of negative regulation of proteasomal ubiquitin-dependent protein catabolic process; directly positively regulates signaling receptor activity) PMID:37534934; IDA (directly positively regulates N6-methyladenosine-containing RNA reader activity) PMID:39761299
- USP7 (ubiquitin specific peptidase 7): enables, IMP (has input UniProtKB:Q9WV66) PMID:18410486
- USP9X (ubiquitin specific peptidase 9 X-linked): enables, IDA (part of cytosolic ciliogenesis; occurs in centrosome; happens during mitotic G1 phase; has input IQCB1; directly positively regulates BBSome binding) PMID:28498859; ISS
- YOD1: enables, TAS (part of negative regulation of retrograde protein transport, ER to cytosol) PMID:24068323
- ZRANB1 (zinc finger RANBP2-type containing 1): enables, IDA (has input PIK3C3; part of protein deubiquitination; positively regulates autophagosome maturation; part of protein stabilization) PMID:33637724

Genes annotated directly: enables, IEA (6):
EIF3F, JOSD1, JOSD2, UCHL3, USP12, USP46

Complexes and other annotated entities (4):
- 19S-20S-PA28-alphabeta hybrid proteasome complex: enables, NAS PMID:33729481
- 19S-20S-PA28-gamma hybrid proteasome complex: enables, NAS PMID:33729481
- G3BP1-USP10, deubiquitinase complex: enables, IDA PMID:34469731
- G3BP2-USP10, deubiquitinase complex: enables, NAS PMID:34469731

Further genes annotated to more specific terms (92):
- ATXN3 (ataxin 3)
- ATXN3L (ataxin 3 like)
- BAP1
- BRCC3 (BRCA1/BRCA2-containing complex subunit 3)
- CYLD
- EIF3H (eukaryotic translation initiation factor 3 subunit H)
- MINDY1
- MINDY2
- MINDY3
- MINDY4
- MINDY4B (MINDY family member 4B)
- MPND (MPN domain containing)
- MYSM1 (Myb like, SWIRM and MPN domains 1)
- OTUB1
- OTUB2
- OTUD1
- OTUD3
- OTUD4
- OTUD6A
- OTUD6B
- OTUD7A
- OTUD7B
- OTULIN
- PSMD14 (proteasome 26S subunit, non-ATPase 14)
- SENP3 (SUMO specific peptidase 3)
- STAMBPL1 (STAM binding protein like 1)
- TANK (TRAF family member associated NFKB activator)
- TNFAIP3 (TNF alpha induced protein 3)
- UCHL1 (ubiquitin C-terminal hydrolase L1)
- UCHL5 (ubiquitin C-terminal hydrolase L5)
- UFD1 (ubiquitin recognition factor in ER associated degradation 1)
- USP1 (ubiquitin specific peptidase 1)
- USP10 (ubiquitin specific peptidase 10)
- USP11 (ubiquitin specific peptidase 11)
- USP13 (ubiquitin specific peptidase 13)
- USP16 (ubiquitin specific peptidase 16)
- USP17L1 (ubiquitin specific peptidase 17 like family member 1)
- USP17L10 (ubiquitin specific peptidase 17 like family member 10)
- USP17L11 (ubiquitin specific peptidase 17 like family member 11)
- USP17L12 (ubiquitin specific peptidase 17 like family member 12)
- USP17L13 (ubiquitin specific peptidase 17 like family member 13)
- USP17L15 (ubiquitin specific peptidase 17 like family member 15)
- USP17L17 (ubiquitin specific peptidase 17 like family member 17)
- USP17L18 (ubiquitin specific peptidase 17 like family member 18)
- USP17L19 (ubiquitin specific peptidase 17 like family member 19)
- USP17L2 (ubiquitin specific peptidase 17 like family member 2)
- USP17L20 (ubiquitin specific peptidase 17 like family member 20)
- USP17L21 (ubiquitin specific peptidase 17 like family member 21)
- USP17L22 (ubiquitin specific peptidase 17 like family member 22)
- USP17L23 (ubiquitin specific peptidase 17 like family member 23)
- USP17L24 (ubiquitin specific peptidase 17 like family member 24)
- USP17L3 (ubiquitin specific peptidase 17 like family member 3)
- USP17L4 (ubiquitin specific peptidase 17 like family member 4)
- USP17L5 (ubiquitin specific peptidase 17 like family member 5)
- USP17L6P (ubiquitin specific peptidase 17 like family member 6, pseudogene)
- USP17L7 (ubiquitin specific peptidase 17 like family member 7)
- USP17L8 (ubiquitin specific peptidase 17 like family member 8)
- USP18 (ubiquitin specific peptidase 18)
- USP19 (ubiquitin specific peptidase 19)
- USP2 (ubiquitin specific peptidase 2)
- USP20 (ubiquitin specific peptidase 20)
- USP21 (ubiquitin specific peptidase 21)
- USP22 (ubiquitin specific peptidase 22)
- USP24 (ubiquitin specific peptidase 24)
- USP27X (ubiquitin specific peptidase 27 X-linked)
- USP29 (ubiquitin specific peptidase 29)
- USP3 (ubiquitin specific peptidase 3)
- USP31 (ubiquitin specific peptidase 31)
- USP32 (ubiquitin specific peptidase 32)
- USP33 (ubiquitin specific peptidase 33)
- USP34 (ubiquitin specific peptidase 34)
- USP35 (ubiquitin specific peptidase 35)
- USP36 (ubiquitin specific peptidase 36)
- USP37 (ubiquitin specific peptidase 37)
- USP38 (ubiquitin specific peptidase 38)
- USP39 (ubiquitin specific peptidase 39)
- USP4 (ubiquitin specific peptidase 4)
- USP40 (ubiquitin specific peptidase 40)
- USP42 (ubiquitin specific peptidase 42)
- USP43 (ubiquitin specific peptidase 43)
- USP45 (ubiquitin specific peptidase 45)
- USP49 (ubiquitin specific peptidase 49)
- USP50 (ubiquitin specific peptidase 50)
- USP51 (ubiquitin specific peptidase 51)
- USP53 (ubiquitin specific peptidase 53)
- USP54 (ubiquitin specific peptidase 54)
- USP6 (ubiquitin specific peptidase 6)
- USP8 (ubiquitin specific peptidase 8)
- USP9Y (ubiquitin specific peptidase 9 Y-linked)
- VCPIP1 (valosin containing protein interacting protein 1)
- ZC3H12A (zinc finger CCCH-type containing 12A)
- ZUP1 (zinc finger containing ubiquitin peptidase 1)

GO term: deubiquitinase activity
An isopeptidase activity that cleaves ubiquitin from a target protein to which it is conjugated.
Identifier: GO:0101005
Synonyms: ubiquitinyl hydrolase activity
Parent terms: is a ubiquitin-like protein peptidase activity
Child terms with annotated genes: cysteine-type deubiquitinase activity (110); K63-linked deubiquitinase activity (17); metal-dependent deubiquitinase activity (9); histone deubiquitinase activity (9); K11-linked deubiquitinase activity (1); K48-linked deubiquitinase activity (18)
